G53434XO
Homo sapiens, Enrichr library GlyGen Glycosylated Proteins 2022

Set type: proteins carrying a glycan
Resource: https://www.glygen.org/

Genes (157):
IGFBP6 FGL2 ANPEP CSF1 SERPIND1 FN1 HRG SLC5A1 CD164 MGAM DKK3 HGFAC NECTIN3 EGF CILP F5 EMILIN2 F10 HPX VWF TMEM132A PODXL2 APP SDC1 CD44
PLXDC2 COL15A1 LAMP1 PTPRG COL5A1 SORL1 ADAMTS13 PAPLN SPARCL1 GYPC TXNDC5 DAG1 CRIM1 NOTCH4 EGFLAM LTBP2 NEO1 FETUB LILRB4 IGF2 NPDC1 GSN SPOCK2 COL26A1 ADGRL3
EMCN YIPF3 SLC39A6 HSPG2 VSIG4 SEZ6L2 LRP11 TNXB CSPG4 APOA2 KIAA0319L VCAN NRP1 HEG1 NID2 PTPRC CX3CL1 FZD2 LRP2 NUCB1 PLG ITIH2 ECM2 LMAN1 SFRP1
CLEC11A CLEC7A ENPEP FBLN2 AEBP1 TRIL GGT5 CELSR1 PRELP PRG4 THBS4 GALNT14 ADGRF5 PODXL PI16 LAMC1 SMOC1 COL28A1 APOF LAYN SDC3 MUC1 SSC5D COL6A3 ADIPOQ
ENG VTN CFB COL12A1 IL6R LTBP3 ADAMTSL4 LTBP4 CLEC14A PGLYRP2 ANGPTL4 GAL3ST1 AHSG NPNT SUSD5 KCP ITIH4 QSOX1 CD248 AGRN KNG1 CDHR5 ANGPTL3 NID1 CPD
THSD1 PAM SERPINF2 MUC20 FZD1 CD300LF EFEMP1 SLC5A8 TPBG COL14A1 PDGFD ARMH4 COL18A1 GINM1 EVI2B COL27A1 IL18BP ITGA2B HBEGF SERPING1 MXRA5 ECSCR LTBP1 APOE F12
GOLIM4 ADAMTS7 PLXDC1 GFRA2 VWCE CRTAM TMEM132E
